intracellular nitric oxide homeostasis (GO:0033484)
Homo sapiens, miEAA, GO Annotations indirect mature

microRNAs (57):
hsa-miR-4673, hsa-miR-26b-5p, hsa-miR-4463, hsa-miR-556-5p, hsa-miR-106b-5p, hsa-miR-548ah-5p, hsa-miR-1238-3p, hsa-miR-5004-3p, hsa-miR-20a-5p, hsa-miR-660-3p, hsa-miR-627-3p, hsa-miR-199a-5p, hsa-miR-3609, hsa-miR-4517, hsa-miR-4645-5p, hsa-miR-4468, hsa-miR-4722-5p, hsa-miR-520h, hsa-miR-4277, hsa-miR-338-5p, hsa-miR-584-3p, hsa-miR-4691-5p, hsa-miR-194-5p, hsa-miR-17-5p, hsa-miR-4796-3p,
hsa-miR-6792-3p, hsa-miR-124-3p, hsa-miR-3201, hsa-miR-106a-5p, hsa-miR-1261, hsa-miR-526b-3p, hsa-miR-107, hsa-miR-766-5p, hsa-miR-20b-5p, hsa-miR-4692, hsa-miR-520g-3p, hsa-miR-519d-3p, hsa-miR-208b-5p, hsa-miR-3140-3p, hsa-miR-6753-5p, hsa-miR-34b-5p, hsa-miR-203a-3p, hsa-miR-873-5p, hsa-miR-670-3p, hsa-miR-7-5p, hsa-miR-192-5p, hsa-miR-4514, hsa-miR-5193, hsa-miR-208a-5p, hsa-miR-3973,
hsa-miR-93-5p, hsa-miR-6749-3p, hsa-miR-4791, hsa-miR-34c-5p, hsa-miR-6165, hsa-miR-103a-3p, hsa-miR-1911-3p
